Cytoskeleton: actin function: actin
Caenorhabditis elegans, WormCat

Genes (19):
act-1 act-2 act-3 act-4 act-5 arp-1 arp-11 arp-6 arx-1 arx-2 arx-3 arx-4 arx-5 arx-6 arx-7 atn-1 C46H11.3 M116.5 swsn-6
